Organism: Homo sapiens
Source: GTRD 20.06 (part 6 of 7)
Method: at least one ChIP-seq meta-cluster of the factor in the promoter, -1000 to +100 bp from the transcription start site

Bound genes, continued:
PCMT1, PCMTD1, PCMTD2, PCNA, PCNP, PCNT, PCNX1, PCNX2, PCNX3, PCNX4, PCNX4-DT, PCOLCE, PCOLCE-AS1, PCOLCE2, PCP4, PCSK1, PCSK1N, PCSK2, PCSK4, PCSK6, PCSK7, PCSK9, PCTP, PCYOX1, PCYOX1L,
PCYT1A, PCYT1B, PCYT1B-AS1, PCYT2, PDAP1, PDCD10, PDCD1LG2, PDCD2, PDCD2L, PDCD5, PDCD6, PDCD6IPP2, PDCD7, PDCL, PDCL3, PDE11A, PDE1B, PDE1C, PDE2A, PDE2A-AS1, PDE3A, PDE3B, PDE4A, PDE4B, PDE4B-AS1,
PDE4C, PDE4D, PDE4D-AS1, PDE4DIP, PDE5A, PDE6B, PDE6D, PDE6G, PDE7A, PDE7B, PDE8A, PDE8B, PDE9A, PDE9A-AS1, PDF, PDGFA, PDGFB, PDGFC, PDGFRA, PDGFRB, PDHA1, PDHA1P1, PDHB, PDHX, PDIA4,
PDIA5, PDIA6, PDK1, PDK2, PDK3, PDLIM1, PDLIM2, PDLIM4, PDLIM5, PDLIM7, PDP1, PDP2, PDPN, PDPR, PDPR2P, PDRG1, PDS5A, PDS5B, PDSS1, PDSS2, PDXDC1, PDXDC2P, PDXDC2P-NPIPB14P, PDXK, PDXP-DT,
PDYN, PDZD11, PDZD2, PDZD4, PDZD7, PDZD8, PDZD9, PDZK1, PDZK1IP1, PDZRN3, PDZRN3-AS1, PDZRN4, PEA15, PEAK1, PEAK3, PEAR1, PECAM1, PECR, PELATON, PELI1, PELI2, PELI3, PELO, PELO-AS1, PELP1,
PELP1-DT, PEMT, PEPD, PER1, PER2, PER3, PERM1, PERP, PES1, PET117, PEX1, PEX10, PEX11B, PEX11G, PEX12, PEX13, PEX14, PEX16, PEX19, PEX2, PEX26, PEX3, PEX39, PEX5, PEX5L,
PEX6, PF4V1, PFAS, PFDN4, PFDN4P1, PFKFB1, PFKFB2, PFKFB3, PFKFB3-AS1, PFKFB4, PFKL, PFKM, PFKP, PFKP-DT, PFN1, PFN2, PFN4, PGAM1, PGAM1P11, PGAM1P3, PGAM1P5, PGAM5, PGAP1, PGAP2, PGAP3,
PGAP4, PGAP6, PGBD1, PGBD2, PGBD4, PGBD5, PGC, PGCKA1, PGD, PGF, PGGHG, PGGT1B, PGK1, PGLS, PGLS-DT, PGLYRP2, PGLYRP4, PGM1, PGM2, PGM2L1, PGM3, PGP, PGPEP1, PGPEP1L, PGR,
PGRMC1, PGRMC2, PGS1, PHACTR1, PHACTR2, PHACTR3, PHACTR4, PHAF1, PHAX, PHB1, PHB2, PHC1, PHC2, PHETA1, PHF1, PHF10, PHF11, PHF12, PHF13, PHF19, PHF2, PHF20L1, PHF21A, PHF21B, PHF23,
PHF24, PHF3, PHF5A, PHF6, PHF7, PHF8, PHIP, PHKA1, PHKA2, PHKB, PHKG1, PHKG2, PHLDA1, PHLDA2, PHLDA3, PHLDB1, PHLDB2, PHLPP1, PHLPP2, PHOSPHO1, PHOSPHO2, PHPT1, PHRF1, PHTF1, PHTF2,
PHYH, PHYHD1, PHYHIP, PHYHIPL, PHYKPL, PI15, PI3, PI4KA, PI4KB, PIANP, PIAS1, PIAS2, PIAS3, PIAS4, PIBF1, PICALM, PICART1, PID1, PIDD1, PIERCE1, PIERCE2, PIEZO1, PIEZO2, PIF1, PIGB,
PIGBOS1, PIGC, PIGL, PIGN, PIGO, PIGO-AS1, PIGP, PIGQ, PIGS, PIGT, PIGU, PIGV, PIGW, PIGX, PIGZ, PIH1D1, PIH1D2, PIK3AP1, PIK3C2A, PIK3C2B, PIK3C2G, PIK3C3, PIK3CA, PIK3CA-DT, PIK3CB,
PIK3CD, PIK3CD-AS2, PIK3IP1, PIK3R1, PIK3R2, PIK3R3, PIK3R5, PIK3R5-DT, PIKFYVE, PILRA, PIM1, PIM2, PIM3, PIMREG, PIN1, PIN1-DT, PIN4, PINK1, PINLYP, PINX1, PIP4K2A, PIP4K2B, PIP4K2C, PIP4P1, PIP4P2,
PIP5K1A, PIP5K1B, PIP5K1C, PIP5KL1, PIPOX, PIR, PISD, PITPNA-AS1, PITPNB, PITPNC1, PITPNM1, PITPNM2, PITPNM3, PITX1, PITX1-AS1, PITX2, PIWIL2, PIWIL4, PIWIL4-AS1, PJA1, PJA2, PJVK, PKD1, PKD1L2, PKD2,
PKD2L2, PKDCC, PKIA, PKIB, PKIG, PKM, PKMYT1, PKN1, PKN2, PKN3, PKNOX1, PKNOX2, PKNOX2-DT, PKP1, PKP2, PKP3, PKP4, PKP4-AS1, PLA1A, PLA2G12A, PLA2G15, PLA2G2E, PLA2G4B, PLA2G4C, PLA2G4E-AS1,
PLA2G4F, PLA2G6, PLAA, PLAAT1, PLAAT3, PLAAT5, PLAC8, PLAC9, PLAC9P1, PLAG1, PLAGL1, PLAGL2, PLAT, PLAU, PLAUR, PLB1, PLBD1, PLBD1-AS1, PLBD2, PLCB1-IT1, PLCB2, PLCB3, PLCB4, PLCD1, PLCD3,
PLCD4, PLCG1, PLCG1-AS1, PLCH1, PLCH2, PLCL1, PLCL2, PLCXD1, PLCXD2, PLCZ1, PLD1, PLD2, PLD3, PLD4, PLD5, PLD6, PLEC, PLEK2, PLEKHA1, PLEKHA2, PLEKHA3, PLEKHA4, PLEKHA5, PLEKHA6, PLEKHA7,
PLEKHA8, PLEKHA8P1, PLEKHB1, PLEKHB2, PLEKHD1, PLEKHF1, PLEKHF2, PLEKHG1, PLEKHG2, PLEKHG3, PLEKHG4B, PLEKHG5, PLEKHG6, PLEKHH1, PLEKHH3, PLEKHJ1, PLEKHM1, PLEKHM1P1, PLEKHM2, PLEKHM3, PLEKHN1, PLEKHO1, PLEKHO2, PLEKHS1, PLGRKT,
PLIN2, PLIN4, PLIN5, PLK1, PLK2, PLK3, PLK4, PLLP, PLOD1, PLOD2, PLOD3, PLP1, PLP2, PLPBP, PLPP1, PLPP3, PLPP4, PLPP5, PLPP6, PLPP7, PLPPR1, PLPPR2, PLPPR3, PLPPR5, PLRG1,
PLS1, PLS3, PLSCR1, PLSCR3, PLSCR4, PLTP, PLVAP, PLXDC1, PLXDC2, PLXNA1, PLXNA2, PLXNA3, PLXNA4, PLXNB1, PLXNB2, PLXNB3, PLXNC1, PLXND1, PM20D2, PMEL, PMEPA1, PMF1, PMF1-BGLAP, PMFBP1, PML,
PMM1, PMP22, PMPCA, PMPCB, PMS1, PMS2, PMS2CL, PMS2P3, PMS2P4, PNCK, PNISR, PNKD, PNKP, PNLIPRP1, PNMA2, PNMA8B, PNMT, PNN, PNO1, PNP, PNPLA2, PNPLA3, PNPLA4, PNPLA6, PNPLA7,
PNPLA8, PNPO, PNPT1, PNRC1, PNRC1-DT, PNRC2, POC1A, POC5, PODN, PODNL1, PODXL, POFUT1, POFUT2, POFUT3, POFUT4, POGK, POGLUT1, POGLUT3, POGZ, POLA1, POLA2, POLD1, POLD2, POLD3, POLD4,
POLDIP3, POLE, POLE3, POLE4, POLE4P1, POLG, POLG-DT, POLG2, POLH, POLK, POLL, POLM, POLN, POLQ, POLR1A, POLR1B, POLR1C, POLR1E, POLR1G, POLR1H, POLR1HASP, POLR2B, POLR2C, POLR2D, POLR2F,
POLR2F-AS1, POLR2H, POLR2I, POLR2J, POLR2J3-UPK3BL2, POLR2J4, POLR2K, POLR2L, POLR3A, POLR3B, POLR3C, POLR3D, POLR3E, POLR3F, POLR3G, POLR3GL, POLR3H, POLR3K, POLRMT, POM121, POM121C, POMGNT1, POMGNT2, POMP, POMT1,
POMT2, PON2, PON3, POP1, POP4, POP5, POP7, POPDC1, POPDC1-AS1, POPDC2, POPDC3, POR, PORCN, PORCN-DT, POT1, POU2F1, POU2F2, POU2F3, POU3F1, POU3F2, POU6F1, PPA1, PPA2, PPAN, PPAN-P2RY11,
PPARA, PPARD, PPARG, PPARGC1A, PPARGC1B, PPAT, PPCDC, PPCS, PPDPF, PPDPFL, PPEF1, PPFIA1, PPFIA1P1, PPFIA2, PPFIA3, PPFIA4, PPFIBP1, PPFIBP2, PPHLN1, PPIA, PPIAP68, PPIB, PPIC, PPIE, PPIEL,
PPIF, PPIG, PPIL1, PPIL2, PPIL3, PPIL4, PPIL6, PPIP5K2, PPL, PPM1A, PPM1B, PPM1D, PPM1E, PPM1F, PPM1G, PPM1H, PPM1J, PPM1K, PPM1K-DT, PPM1L, PPM1M, PPM1N, PPME1, PPOX, PPP1CA,
PPP1CB, PPP1CC, PPP1R10, PPP1R11, PPP1R12A, PPP1R12B, PPP1R12C, PPP1R13B, PPP1R13B-DT, PPP1R13L, PPP1R14A, PPP1R14B, PPP1R14B-AS1, PPP1R15A, PPP1R15B, PPP1R16A, PPP1R16B, PPP1R18, PPP1R1B, PPP1R1C, PPP1R21, PPP1R26-AS1, PPP1R27, PPP1R35, PPP1R35-AS1,
PPP1R36, PPP1R37, PPP1R3B, PPP1R3C, PPP1R3D, PPP1R3E, PPP1R3G, PPP1R42, PPP1R7, PPP1R8, PPP1R9A, PPP1R9B, PPP2CA, PPP2CB, PPP2R1A, PPP2R1B, PPP2R2A, PPP2R2D, PPP2R3A, PPP2R3B, PPP2R3C, PPP2R5A, PPP2R5B, PPP2R5C, PPP2R5E,
PPP3CA, PPP3CA-DT, PPP3CB, PPP3CB-AS1, PPP3CC, PPP3R1, PPP4C, PPP4R1, PPP4R2, PPP4R3A, PPP4R3B, PPP4R3B-DT, PPP4R4, PPP5C, PPP5D1P, PPP6C, PPP6R1, PPP6R2, PPP6R3, PPRC1, PPT1, PPT2, PPT2-EGFL8, PPTC7, PQBP1,
PRAC1, PRAC2, PRADC1, PRAF2, PRAG1, PRAMENP, PRANCR, PRAP1, PRC1, PRCC, PRCD, PRCP, PRDM1, PRDM10, PRDM10-DT, PRDM11, PRDM14, PRDM15, PRDM16, PRDM16-DT, PRDM2, PRDM4, PRDM5, PRDM6, PRDM6-AS1,
PRDM8, PRDX1, PRDX2, PRDX3, PRDX4, PRDX5, PRDX6, PRECSIT, PRELID1, PRELID1P7, PRELID2, PRELID3A, PRELID3B, PRELP, PREPL, PREX1, PREX2, PRH1, PRH1-PRR4, PRICKLE1, PRICKLE2, PRICKLE2-AS3, PRICKLE2-DT, PRICKLE3, PRIM1,
PRIM2, PRIMA1, PRIMPOL, PRKAA1, PRKAA2, PRKAB1, PRKAB1-AS1, PRKAB2, PRKACA, PRKACB, PRKAG1, PRKAG2, PRKAR1A, PRKAR1B, PRKAR2A, PRKAR2A-AS1, PRKAR2B, PRKCA, PRKCB, PRKCD, PRKCE, PRKCG, PRKCH, PRKCQ-AS1, PRKCSH,
PRKCZ, PRKCZ-DT, PRKD1, PRKD2, PRKD3, PRKD3-DT, PRKDC, PRKG1-AS1, PRKG2, PRKG2-AS1, PRKN, PRKRA, PRKRIP1, PRKX, PRKY, PRLHR, PRLR, PRM3, PRMT1, PRMT2IP, PRMT3, PRMT5, PRMT5-DT, PRMT7, PRMT8,
PRMT9, PRNP, PRNT, PRO1804, PROC, PROCA1, PRODHLP, PROK2, PROKR1, PROM1, PROM2, PRORP, PRORSD1P, PROS1, PROSER1, PROSER2, PROSER2-AS1, PROSER3, PROX1, PROX1-AS1, PROZ, PRPF18, PRPF19, PRPF3, PRPF31,
PRPF38B, PRPF39, PRPF39-DT, PRPF4, PRPF40A, PRPF40B, PRPF6, PRPF8, PRPH, PRPS2, PRPSAP1, PRPSAP2, PRR11, PRR12, PRR13, PRR14, PRR14L, PRR15, PRR15L, PRR16, PRR19, PRR25, PRR29, PRR29-AS1, PRR3,
PRR36, PRR4, PRR5, PRR5-ARHGAP8, PRR5L, PRR7, PRRC2A, PRRC2B, PRRG1, PRRG2, PRRG3, PRRT1, PRRT1B, PRRT2, PRRT3, PRRT3-AS1, PRRT4, PRRX1, PRRX2, PRSS12, PRSS16, PRSS22, PRSS23, PRSS27, PRSS29P,
PRSS3, PRSS33, PRSS35, PRSS36, PRSS51, PRSS56, PRSS8, PRTFDC1, PRTG, PRUNE1, PRUNE2, PRX, PRXL2A, PRXL2B, PRXL2C, PSAP, PSAT1, PSAT1P3, PSCA, PSD, PSD2, PSD2-AS1, PSD3, PSD4, PSEN2,
PSENEN, PSIP1, PSKH2, PSMA1, PSMA3, PSMA3-AS1, PSMA5, PSMA7, PSMB1, PSMB10, PSMB3, PSMB4, PSMB7, PSMB8, PSMB9, PSMC2, PSMC3, PSMC3IP, PSMC4, PSMC6, PSMD1, PSMD10, PSMD10P3, PSMD11, PSMD12,
PSMD13, PSMD14, PSMD14-DT, PSMD3, PSMD4, PSMD5, PSMD6, PSMD8, PSMD9, PSME1, PSME2, PSME2P3, PSME3, PSME3IP1, PSME4, PSMF1, PSMG1, PSMG2, PSMG3, PSMG3-AS1, PSMG4, PSORS1C1, PSPH, PSPN, PSRC1,
PSTK, PSTPIP1, PSTPIP2, PTAFR, PTAR1, PTBP1, PTBP2, PTBP3, PTCD1, PTCH1, PTCH2, PTCHD1, PTCHD4, PTDSS1, PTDSS2, PTEN, PTENP1, PTENP1-AS, PTER, PTGDS, PTGER2, PTGER4, PTGES, PTGES2, PTGES2-DT,
PTGES3, PTGES3L, PTGES3L-AARSD1, PTGFR, PTGIS, PTGR1, PTGR2, PTGR3, PTGS2, PTH1R, PTH2, PTH2R, PTHLH, PTK2, PTK2B, PTK6, PTK7, PTMA, PTMS, PTOV1, PTP4A1, PTP4A2, PTP4A3, PTPA, PTPDC1,
PTPN1, PTPN11, PTPN12, PTPN13, PTPN14, PTPN18, PTPN21, PTPN23, PTPN23-DT, PTPN3, PTPN4, PTPN5, PTPN6, PTPN9, PTPRA, PTPRB, PTPRCAP, PTPRD, PTPRD-AS1, PTPRD-DT, PTPRE, PTPRF, PTPRG, PTPRG-AS1, PTPRH,
PTPRK, PTPRM, PTPRN2, PTPRO, PTPRQ, PTPRS, PTPRU, PTPRVP, PTPRZ1, PTRH1, PTRH2, PTRHD1, PTTG1, PTTG1IP, PUF60, PUM1, PUM2, PUM3, PURA, PURB, PURG, PUS1, PUS10, PUS3, PUS7L,
PUSL1, PVALB, PVT1, PWP1, PWWP2B, PWWP3A, PWWP3B, PXDC1, PXDN, PXDNL, PXK, PXMP2, PXN, PXN-AS1, PXT1, PXYLP1, PYCARD, PYCARD-AS1, PYCR1, PYCR2, PYCR3, PYGB, PYGL, PYGM, PYGO1,
PYGO2, PYM1, PYROXD1, PYROXD2, PYURF, PYY, QARS1, QDPR, QKI, QNG1, QPCT, QPCTL, QPRT, QRFP, QRFPR, QRICH1, QRSL1, QSER1, QSOX1, QSOX2, QTGAL, QTMAN, QTRT1, QTRT2, R3HCC1,
R3HDM1, R3HDM2, R3HDM2-DT, R3HDM4, R3HDML-AS1, RAB10, RAB11A, RAB11B-AS1, RAB11FIP1, RAB11FIP2, RAB11FIP3, RAB11FIP4, RAB11FIP5, RAB12, RAB13, RAB14, RAB15, RAB17, RAB17-DT, RAB18, RAB19, RAB1A, RAB1B, RAB20, RAB21,
RAB22A, RAB23, RAB24, RAB25, RAB26, RAB27A, RAB27B, RAB28, RAB29, RAB2A, RAB2B, RAB30, RAB30-DT, RAB31, RAB32, RAB33B, RAB33B-AS1, RAB34, RAB35, RAB36, RAB37, RAB39A, RAB39B, RAB3A, RAB3B,
RAB3C, RAB3D, RAB3GAP2, RAB3IL1, RAB3IP, RAB3IP-DT, RAB40B, RAB40C, RAB42, RAB43, RAB4A, RAB4A-AS1, RAB4B, RAB5A, RAB5B, RAB5C, RAB5IF, RAB6A, RAB6B, RAB7A, RAB7B, RAB8A, RAB8B, RABAC1, RABEP1,
RABEP2, RABEPK, RABGAP1L, RABGAP1L-DT, RABGEF1, RABGGTA, RABGGTB, RABIF, RABL3, RABL6, RAC1, RAC3, RACGAP1, RACK1, RAD1, RAD17, RAD18, RAD21L1, RAD23A, RAD23B, RAD50, RAD51, RAD51-AS1, RAD51AP2, RAD51C,
RAD51D, RAD52, RAD54B, RAD54L, RAD9A, RAD9B, RADIL, RADX, RAE1, RAET1E-AS1, RAET1K, RAF1, RAF1P1, RAG1, RAI1, RAI14, RALA, RALB, RALBP1, RALGAPA1, RALGAPA2, RALGAPB, RALGDS, RALGPS1, RALY,
RALYL, RAMAC, RAMP1, RAMP2, RAMP2-AS1, RAN, RANBP1, RANBP10, RANBP17, RANBP2, RANBP3, RANBP3-DT, RANBP6, RANBP9, RANGAP1, RANGRF, RAP1A, RAP1B, RAP1GAP, RAP1GAP2, RAP1GAP2-AS1, RAP1GDS1, RAP2A, RAP2B, RAP2C,
RAP2C-AS1, RAPGEF1, RAPGEF2, RAPGEF3, RAPGEF4, RAPGEF5, RAPGEF6, RAPGEFL1, RAPH1, RAPSN, RARA, RARG, RARS1, RARS2, RASA1, RASA2, RASA2-IT1, RASA3, RASA4, RASAL1, RASAL2, RASAL2-AS1, RASAL3, RASD1, RASD2,
RASGEF1A, RASGEF1B, RASGEF1C, RASGRF1, RASGRF2, RASGRP1, RASGRP2, RASGRP4, RASIP1, RASL10A, RASL10B, RASL11A, RASL11B, RASL12, RASSF1, RASSF1-AS1, RASSF2, RASSF4, RASSF5, RASSF7, RASSF8, RASSF8-AS1, RAVER1, RAVER2, RAX2,
RB1, RB1-DT, RB1CC1, RBAK, RBAK-RBAKDN, RBBP4, RBBP5, RBBP6, RBBP7, RBBP8, RBBP8NL, RBBP9, RBCK1, RBFA, RBFOX1, RBFOX2, RBFOX3, RBIS, RBKS, RBL1, RBL2, RBM12B, RBM12B-DT, RBM14, RBM14-RBM4,
RBM15, RBM15-AS1, RBM15B, RBM17, RBM18, RBM19, RBM20, RBM22, RBM22P4, RBM23, RBM24, RBM27, RBM27-POU4F3, RBM28, RBM3, RBM34, RBM38, RBM39, RBM4, RBM42, RBM45, RBM47, RBM48, RBM4B, RBM5,
RBM6, RBM7, RBM8A, RBMS1, RBMS3, RBMS3-AS3, RBMX, RBMX2P1, RBMXL1, RBP1, RBP2, RBP4, RBP5, RBPJ, RBPJL, RBPMS, RBPMS-AS1, RBPMS2, RBSN, RBX1, RC3H1, RC3H1-DT, RC3H2, RCAN1, RCAN2,
RCAN2-DT, RCAN3, RCBTB1, RCBTB2, RCC1, RCC1L, RCC2, RCC2-AS1, RCCD1, RCHY1, RCL1, RCN1, RCN2, RCN3, RCOR1, RCOR2, RCOR3, RD3, RDH10, RDH10-AS1, RDH11, RDH13, RDH14, RDH5, RDX,
REC8, RECK, RECQL, RECQL4, RECQL5, REEP1, REEP2, REEP3, REEP4, REEP5, REEP6, REL, REL-DT, RELA, RELB, RELCH, RELL1, RELL2, RELN, RELT, REM1, REN, REPIN1, REPIN1-AS1, REPS1,
REPS2, RER1, RERE, RERG, RERGL, RESF1, REST, RET, RETREG1, RETREG2, RETREG3, RETSAT, REV1, REV3L, REX1BD, REXO1, REXO2, REXO4, REXO5, RF02164, RFC1, RFC2, RFC3, RFC4, RFESD,
RFFL, RFK, RFTN1, RFWD3, RFX1, RFX2, RFX3, RFX4, RFX5, RFX5-AS1, RFX6, RFX7, RFXAP, RGCC, RGL1, RGL2, RGL3, RGMA, RGMB, RGMB-AS1, RGPD8, RGS10, RGS11, RGS12, RGS14,
RGS16, RGS19, RGS2, RGS20, RGS3, RGS4, RGS5, RGS6, RGS9, RGS9BP, RHBDD2, RHBDD3, RHBDF1, RHBDF2, RHBDL3, RHBG, RHCE, RHCG, RHEB, RHEBL1, RHEX, RHNO1, RHOA, RHOB, RHOBTB1,
RHOBTB2, RHOBTB2-AS1, RHOBTB3, RHOC, RHOD, RHOF, RHOG, RHOH, RHOJ, RHOQ, RHOT2, RHOXF1P2, RHPN1, RHPN1-AS1, RHPN2, RIBC1, RIBC2, RIC1, RIC3, RIC3-DT, RIC8A, RIC8B, RICTOR, RIDA, RIDAP2,
RIF1, RIGI, RIIAD1, RILP, RILPL1, RILPL2, RIMKLA, RIMKLB, RIMOC1, RIMS1, RIMS2, RIMS3, RIMS4, RIN1, RIN2, RIN3, RING1, RINL, RINT1, RIOK1, RIOK2, RIOK3, RIOX1, RIOX2, RIPK1,
RIPK4, RIPOR1, RIPOR3-AS1, RIPPLY2, RIPPLY3, RIT1, RITA1, RLF, RLIG1, RMC1, RMDN1, RMDN2, RMDN3, RMI1, RMI2, RMND1, RMND5B, RMP24, RMP64, RMRP, RN7SK, RN7SKP103, RN7SKP11, RN7SKP114, RN7SKP130,
RN7SKP168, RN7SKP175, RN7SKP192, RN7SKP199, RN7SKP216, RN7SKP253, RN7SKP276, RN7SKP61, RN7SKP9, RN7SKP92, RN7SL1, RN7SL105P, RN7SL176P, RN7SL2, RN7SL263P, RN7SL299P, RN7SL309P, RN7SL346P, RN7SL399P, RN7SL414P, RN7SL434P, RN7SL446P, RN7SL451P, RN7SL45P, RN7SL473P,
RN7SL519P, RN7SL521P, RN7SL525P, RN7SL538P, RN7SL546P, RN7SL575P, RN7SL585P, RN7SL615P, RN7SL633P, RN7SL635P, RN7SL653P, RN7SL657P, RN7SL665P, RN7SL688P, RN7SL736P, RN7SL738P, RN7SL752P, RN7SL774P, RN7SL784P, RNA5SP146, RNA5SP152, RNA5SP155, RNA5SP159, RNA5SP174, RNA5SP175,
RNA5SP18, RNA5SP184, RNA5SP204, RNA5SP206, RNA5SP207, RNA5SP21, RNA5SP235, RNA5SP237, RNA5SP27, RNA5SP276, RNA5SP283, RNA5SP330, RNA5SP432, RNA5SP440, RNA5SP442, RNA5SP456, RNA5SP47, RNA5SP481, RNA5SP492, RNA5SP51, RNA5SP55, RNA5SP60, RNA5SP74, RNA5SP76, RNA5SP77,
RNA5SP85, RNA5SP89, RNASE11, RNASE4, RNASE9, RNASEH1, RNASEH1-DT, RNASEH2A, RNASEH2B, RNASEH2C, RNASEK, RNASEK-C17orf49, RNASET2, RND2, RND3, RNF10, RNF103, RNF103-CHMP3, RNF11, RNF112, RNF114, RNF115, RNF121, RNF122, RNF123,
RNF126, RNF13, RNF130, RNF135, RNF138, RNF138P2, RNF139, RNF139-DT, RNF14, RNF141, RNF144A, RNF145, RNF146, RNF149, RNF150, RNF152, RNF157, RNF157-AS1, RNF166, RNF167, RNF168, RNF170, RNF175, RNF180, RNF181,
RNF182, RNF183, RNF185, RNF187, RNF19A, RNF19B, RNF2, RNF20, RNF207, RNF212, RNF212B, RNF213, RNF213-AS1, RNF214, RNF215, RNF216, RNF216P1, RNF217, RNF217-AS1, RNF220, RNF222, RNF223, RNF224, RNF225, RNF24,
RNF25, RNF26, RNF31, RNF32, RNF32-DT, RNF34, RNF38, RNF4, RNF40, RNF43, RNF44, RNF6, RNF7, RNF8, RNFT1, RNFT1-DT, RNFT2, RNGTT, RNH1, RNMT, RNPC3-DT, RNPEP, RNPS1, RNU1-103P, RNU1-125P,
RNU1-132P, RNU1-23P, RNU1-38P, RNU1-75P, RNU1-7P, RNU11, RNU12, RNU2-17P, RNU2-19P, RNU2-37P, RNU2-4P, RNU2-63P, RNU4-1, RNU4-15P, RNU4-2, RNU4-32P, RNU4-41P, RNU4-47P, RNU4ATAC, RNU4ATAC2P, RNU5E-1, RNU5E-6P, RNU5F-8P, RNU6-1008P, RNU6-1069P,
RNU6-1095P, RNU6-1105P, RNU6-111P, RNU6-1158P, RNU6-1160P, RNU6-1220P, RNU6-123P, RNU6-1306P, RNU6-2, RNU6-204P, RNU6-243P, RNU6-258P, RNU6-25P, RNU6-263P, RNU6-296P, RNU6-316P, RNU6-317P, RNU6-397P, RNU6-430P, RNU6-433P, RNU6-450P, RNU6-464P, RNU6-497P, RNU6-532P, RNU6-559P,
RNU6-563P, RNU6-579P, RNU6-604P, RNU6-605P, RNU6-623P, RNU6-628P, RNU6-65P, RNU6-678P, RNU6-7, RNU6-775P, RNU6-8, RNU6-813P, RNU6-823P, RNU6-826P, RNU6-844P, RNU6-878P, RNU6-897P, RNU6-9, RNU6-905P, RNU6-919P, RNU6-925P, RNU6-928P, RNU6-92P, RNU6-937P, RNU6-951P,
RNU6-957P, RNU6-993P, RNU6ATAC, RNU6ATAC11P, RNU6ATAC9P, RNU7-103P, RNU7-124P, RNU7-160P, RNU7-172P, RNU7-194P, RNU7-26P, RNU7-27P, RNU7-4P, RNU7-51P, RNU7-54P, RNU7-93P, RNVU1-14, RNVU1-15, RNVU1-19, RNVU1-2, RNVU1-21, RNVU1-31, RNVU1-34, RNVU1-4, RNVU1-6,
RNVU1-7, RNY1, RNY1P9, RNY3, RO60, ROBO1, ROBO2, ROBO3, ROCK1, ROCK1P1, ROCK2, ROGDI, ROM1, ROMO1, ROPN1L, ROR1, ROR2, RORA, RORA-AS1, RORC, ROSSALIND, RP1, RP1L1, RP2, RP9,
RP9P, RPA1, RPA3, RPAIN, RPAP2, RPAP3, RPE, RPF2, RPF2P2, RPGR, RPGRIP1L, RPH3A, RPH3AL, RPH3AL-AS1, RPIA, RPL10, RPL10A, RPL10AP9, RPL10P15, RPL10P4, RPL11, RPL12, RPL12P10, RPL12P46, RPL13,
RPL13A, RPL13P5, RPL14, RPL15, RPL17, RPL17-C18orf32, RPL17P13, RPL17P3, RPL17P33, RPL18, RPL18A, RPL19P14, RPL19P15, RPL21, RPL21P122, RPL21P124, RPL21P18, RPL21P25, RPL21P29, RPL21P42, RPL22, RPL22L1, RPL23, RPL23A, RPL23AP5,
RPL23AP66, RPL23AP79, RPL23P8, RPL24, RPL26, RPL26L1, RPL26L1-AS1, RPL26P8, RPL27, RPL27A, RPL27P12, RPL28, RPL29P34, RPL3, RPL30, RPL30P9, RPL31P23, RPL31P24, RPL32, RPL32P30, RPL34P16, RPL34P22, RPL35, RPL35A, RPL36,
RPL36A, RPL36A-HNRNPH2, RPL36AL, RPL36AP21, RPL36P6, RPL37, RPL37A, RPL37A-DT, RPL37AP4, RPL38, RPL39, RPL39L, RPL3L, RPL3P4, RPL3P7, RPL4, RPL41, RPL4P6, RPL5, RPL5P24, RPL5P7, RPL6, RPL6P25, RPL7, RPL7A,
RPL7AP38, RPL7AP4, RPL7AP79, RPL7AP8, RPL7L1, RPL7P30, RPL8, RPL9, RPL9P24, RPLP0, RPLP0P2, RPLP2, RPLP2P4, RPN1, RPN2, RPP14, RPP21, RPP25, RPP25L, RPP30, RPP38, RPP38-DT, RPP40, RPPH1, RPRD1A,
RPRD1B, RPRD2, RPRM, RPRML, RPS10, RPS10-NUDT3, RPS10P2, RPS11, RPS13, RPS13P8, RPS14, RPS15, RPS15A, RPS16, RPS16P3, RPS17, RPS18, RPS18P3, RPS19, RPS19BP1, RPS2, RPS20, RPS20P25, RPS20P28, RPS20P29,
RPS21, RPS21-DT, RPS23, RPS25, RPS26, RPS27L, RPS27P22, RPS28, RPS29, RPS29P20, RPS29P25, RPS2P10, RPS2P32, RPS2P37, RPS2P52, RPS3A, RPS4X, RPS4XP12, RPS4XP14, RPS5, RPS5P5, RPS6, RPS6KA1, RPS6KA2, RPS6KA4,
RPS6KA5, RPS6KB1, RPS6KB2, RPS6KL1, RPS7, RPS7P12, RPS8, RPS8P4, RPS9, RPSA, RPSAP31, RPSAP65, RPTOR, RPUSD1, RPUSD2, RPUSD3, RPUSD4, RRAGA, RRAGC, RRAGC-DT, RRAS, RRAS2, RRBP1, RREB1, RRM1,
RRM2, RRM2B, RRN3P4, RRP1, RRP12, RRP15, RRP1B, RRP7A, RRP8, RRP9, RRS1, RRS1-DT, RS1, RSAD1, RSAD2, RSBN1, RSBN1L, RSF1, RSL1D1, RSL24D1, RSPH1, RSPH14, RSPH3, RSPH4A, RSPH6A,
RSPH9, RSPO1, RSPO2, RSPO3, RSPRY1, RSRC1, RSRC2, RSRP1, RTBDN, RTCA, RTEL1, RTEL1-TNFRSF6B, RTF2, RTKN, RTKN2, RTL10, RTL5, RTL6, RTL8B, RTN1, RTN2, RTN4, RTN4IP1, RTN4R, RTN4RL1-AS1,
RTP2, RTP3, RTRAF, RTTN, RUBCN, RUBCNL, RUFY1, RUFY2, RUFY3, RUFY4, RUNDC1, RUNDC3A, RUNDC3B, RUNX1T1, RUNX2, RUNX3, RUSC1, RUSC1-AS1, RUSC2, RUSF1, RUSF1-DT, RUVBL1, RUVBL1-AS1, RUVBL2, RWDD1,
RWDD2A, RWDD2B, RWDD4, RXFP3, RXFP4, RXRA, RXRB, RXYLT1, RYK, RYR3, RYR3-DT, S100A1, S100A10, S100A11, S100A12, S100A13, S100A14, S100A16, S100A2, S100A3, S100A4, S100A6, S100A8, S100A9, S100B,
S100P, S100PBP, S1PR2, S1PR3, S1PR5, SAC3D1, SACK1A, SACK1B, SACK1D, SACK1E, SACK1F, SACK1G, SACK1H, SACM1L, SACS, SAE1, SAFB, SAFB2, SALL1, SALL2, SALL4, SAMD10, SAMD11, SAMD13, SAMD14,
SAMD15, SAMD3, SAMD4A, SAMD4B, SAMD8, SAMHD1, SAMTOR, SANBR, SAP130, SAP18P1, SAP25, SAP30, SAP30-DT, SAP30BP, SAP30BP-AS1, SAP30L, SAP30L-AS1, SAPCD2, SAR1A, SAR1B, SARAF, SARDH, SARM1, SARNP, SARS1,
SARS2, SART1, SART3, SASH1, SASH3, SAT1, SAT1-DT, SAT2, SATB1, SATB2, SATB2-AS1, SAV1, SAXO1, SAXO2, SAXO3, SAXO4, SAXO5, SAXO6, SAYSD1, SBDS, SBDSP1, SBF1, SBF2, SBF2-AS1, SBK2,
SBNO1, SBNO2, SBSN, SCAANT1, SCAF1, SCAF11, SCAF4, SCAF8, SCAI, SCAMP1, SCAMP1-AS1, SCAMP2, SCAMP3, SCAMP4, SCAMP5, SCAP, SCAPER, SCARA3, SCARA5, SCARB1, SCARB2, SCARF1, SCARNA16, SCARNA17, SCARNA2,
SCARNA21, SCAT1, SCAT2, SCCPDH, SCD, SCDAL, SCFD1, SCFD2, SCGB1D2, SCGB2A2, SCGB3A1, SCGB3A2, SCGN, SCIN, SCIRT, SCLT1, SCLY, SCMH1, SCMH1-DT, SCML1, SCML2, SCML2P1, SCML4, SCN1A, SCN1B,
SCN3B, SCN4B, SCN5A, SCN8A, SCN9A, SCNN1A, SCNN1B, SCNN1D, SCNN1G, SCO1, SCO2, SCOC, SCP2, SCRIB, SCRN1, SCRN2, SCRN3, SCRT1, SCTR-AS1, SCUBE1, SCUBE1-AS1, SCUBE2, SCUBE3, SCYL1, SCYL2,
SCYL3, SDAD1, SDAD1P1, SDC1, SDC2, SDC3, SDC4, SDCBP, SDCBP2, SDCCAG8, SDE2, SDF2, SDF2L1, SDF4, SDHA, SDHAF1, SDHAF2, SDHAF3, SDHAP1, SDHAP2, SDHAP3, SDHC, SDHD, SDK1, SDK2,
SDR39U1, SDSL, SEC11A, SEC11C, SEC13, SEC14L1, SEC14L2, SEC14L4, SEC14L5, SEC14L6, SEC16A, SEC1P, SEC22A, SEC22B, SEC22C, SEC23A, SEC23A-AS1, SEC23B, SEC23IP, SEC24A, SEC24B, SEC24B-AS1, SEC24C, SEC31A, SEC61A1,
SEC61A2, SEC62, SEC63, SECISBP2, SECISBP2L, SECTM1, SEH1L, SEL1L, SEL1L2, SEL1L3, SELENBP1, SELENOF, SELENOH, SELENOI, SELENOM, SELENON, SELENOO, SELENOOLP, SELENOP, SELENOS, SELENOV, SELENOW, SEMA3A, SEMA3B, SEMA3C,
SEMA3D, SEMA3E, SEMA3F, SEMA3F-AS1, SEMA4B, SEMA4C, SEMA4D, SEMA4F, SEMA4G, SEMA5A, SEMA5B, SEMA6A, SEMA6A-AS2, SEMA6B, SEMA6C, SEMA6D, SEMA7A, SENP1, SENP2, SENP3, SENP5, SENP6, SENP7, SENP8, SEPHS1,
SEPHS1P6, SEPHS2, SEPTIN1, SEPTIN10, SEPTIN11, SEPTIN2, SEPTIN3, SEPTIN4, SEPTIN4-AS1, SEPTIN5, SEPTIN7, SEPTIN7-DT, SEPTIN7P2, SEPTIN7P8, SEPTIN8, SEPTIN9, SERBP1, SERF2, SERGEF, SERHL2, SERINC4, SERINC5, SERP1, SERP2, SERPINA1,
SERPINA5, SERPINB1, SERPINB6, SERPINB9, SERPIND1, SERPINE1, SERPINE2, SERPINF1, SERPING1, SERPINH1, SERPINI1, SERTAD1, SERTAD2, SERTAD3, SERTAD3-AS1, SERTAD4, SESN1, SESN2, SESN3, SESTD1, SET, SETBP1, SETBP1-DT, SETD1A, SETD1B,
SETD2, SETD3, SETD4, SETD5, SETD6, SETD9, SETDB1, SETDB2, SETMAR, SETX, SEZ6, SEZ6L, SEZ6L2, SF1, SF3A1, SF3A2, SF3A3, SF3B1, SF3B2, SF3B4, SF3B5, SF3B6, SFI1, SFMBT1, SFMBT2,
SFN, SFR1, SFRP1, SFRP2, SFRP4, SFSWAP, SFT2D1, SFT2D2, SFT2D3, SFTA2, SFTA3, SFTPB, SFTPC, SFTPD, SFXN1, SFXN2, SFXN3, SFXN4, SFXN5, SGCA, SGCB, SGCD, SGK1, SGK2, SGK3,
SGMS1, SGMS2, SGO1, SGO2, SGPL1, SGPP1, SGSH, SGSM1, SGSM2, SGSM3, SGTA, SGTB, SH2B1, SH2B2, SH2B3, SH2D2A, SH2D3A, SH2D3C, SH2D4A, SH2D5, SH2D6, SH2D7, SH3BGR, SH3BGRL, SH3BGRL2,
SH3BP1, SH3BP2, SH3BP4, SH3BP5, SH3BP5L, SH3D19, SH3GL1, SH3GL2, SH3GL3, SH3GLB1, SH3GLB2, SH3KBP1, SH3PXD2A, SH3PXD2A-AS1, SH3PXD2B, SH3RF1, SH3RF2, SH3RF3, SH3TC1, SH3TC2, SH3TC2-DT, SH3YL1, SHANK1, SHANK2, SHANK2-AS1,
SHARPIN, SHB, SHBG, SHC1, SHC2, SHC4, SHCBP1, SHCBP1L, SHD, SHE, SHFL, SHH, SHISA2, SHISA3, SHISA4, SHISA5, SHISA7, SHISA8, SHISA9, SHISAL2B, SHKBP1, SHLD2, SHLD3, SHMT1, SHMT2,
SHOC1, SHOC2, SHOX2, SHPK, SHPRH, SHQ1, SHROOM1, SHROOM2, SHROOM3, SHROOM4, SHTN1, SIAH1, SIAH2, SIDT2, SIGIRR, SIGLEC1, SIGLEC10, SIGLEC17P, SIGMAR1, SIK2, SIK3, SIKE1, SIL1, SIM1, SIM2,
SIN3B, SINHCAF, SIPA1, SIPA1L1, SIPA1L2, SIPA1L3, SIRAL1, SIRAL2, SIRPA, SIRT1, SIRT2, SIRT3, SIRT5, SIRT6, SIRT7, SIVA1, SIX1, SIX2, SIX4, SIX5, SKA1, SKA2, SKA3, SKAP2, SKI,
SKIC2, SKIC3, SKIC8, SKIDA1, SKIL, SKOR1-AS1, SKP2, SLA, SLAIN1, SLAIN2, SLAMF8, SLBP, SLC10A3, SLC10A7, SLC11A2, SLC12A1, SLC12A2, SLC12A2-DT, SLC12A4, SLC12A5, SLC12A5-AS1, SLC12A6, SLC12A7, SLC12A8, SLC12A9,
SLC12A9-AS1, SLC13A3, SLC13A5, SLC14A1, SLC14A2, SLC15A3, SLC15A4, SLC16A1, SLC16A10, SLC16A11, SLC16A12, SLC16A13, SLC16A14, SLC16A2, SLC16A3, SLC16A4, SLC16A5, SLC16A6, SLC16A7, SLC16A8, SLC17A6, SLC17A6-DT, SLC17A7, SLC18A3, SLC19A1,
SLC19A2, SLC19A3, SLC1A2, SLC1A2-AS2, SLC1A3, SLC1A4, SLC1A5, SLC1A6, SLC20A1, SLC20A2, SLC22A11, SLC22A15, SLC22A16, SLC22A17, SLC22A2, SLC22A20P, SLC22A23, SLC22A3, SLC22A31, SLC22A4, SLC22A5, SLC22A6, SLC22A8, SLC23A2, SLC24A1,
SLC24A3, SLC24A4, SLC25A1, SLC25A10, SLC25A11, SLC25A12, SLC25A13, SLC25A14, SLC25A15, SLC25A16, SLC25A19, SLC25A20, SLC25A21, SLC25A22, SLC25A23, SLC25A24, SLC25A25, SLC25A26, SLC25A28, SLC25A29, SLC25A30, SLC25A32, SLC25A33, SLC25A34, SLC25A35,
SLC25A36, SLC25A37, SLC25A38, SLC25A39, SLC25A39P2, SLC25A4, SLC25A42, SLC25A43, SLC25A45, SLC25A48, SLC25A5, SLC25A5-AS1, SLC25A51, SLC25A5P5, SLC25A6, SLC26A1, SLC26A11, SLC26A2, SLC26A5, SLC26A6, SLC26A8, SLC27A1, SLC27A2, SLC27A3, SLC27A4,
SLC27A5, SLC27A6, SLC28A2-AS1, SLC29A1, SLC29A2, SLC29A3, SLC29A4, SLC2A1, SLC2A1-DT, SLC2A10, SLC2A11, SLC2A13, SLC2A3, SLC2A4RG, SLC2A6, SLC2A8, SLC2A9, SLC2A9-AS1, SLC30A1, SLC30A10, SLC30A2, SLC30A3, SLC30A4, SLC30A5, SLC30A6,
SLC30A6-DT, SLC30A7, SLC30A9, SLC31A2, SLC32A1, SLC33A1, SLC33A2, SLC34A1, SLC34A2, SLC35A1, SLC35A3, SLC35A4, SLC35A5, SLC35B1, SLC35B2, SLC35B3, SLC35B4, SLC35C1, SLC35D1, SLC35D2, SLC35D4, SLC35E1, SLC35E2B, SLC35E3, SLC35E4,
SLC35F2, SLC35F3, SLC35F5, SLC35G1, SLC35G2, SLC35H1, SLC36A1, SLC36A3, SLC36A4, SLC37A1, SLC37A2, SLC37A3, SLC37A4, SLC38A10, SLC38A11, SLC38A12, SLC38A2, SLC38A2-AS1, SLC38A3, SLC38A4, SLC38A4-AS1, SLC38A6, SLC38A7, SLC38A9, SLC39A1,
SLC39A10, SLC39A11, SLC39A13, SLC39A13-AS1, SLC39A14, SLC39A3, SLC39A4, SLC39A6, SLC39A7, SLC39A8, SLC39A9, SLC3A2, SLC40A1, SLC41A1, SLC41A2, SLC41A3, SLC41A3-AS1, SLC43A1, SLC43A2, SLC43A3, SLC44A1, SLC44A2, SLC44A3, SLC44A3-AS1, SLC44A4,
SLC45A1, SLC45A4, SLC46A1, SLC46A2, SLC46A3, SLC47A1, SLC47A2, SLC48A1, SLC49A3, SLC49A4, SLC4A1, SLC4A10, SLC4A1AP, SLC4A2, SLC4A4, SLC4A7, SLC4A8, SLC4A8-AS1, SLC50A1, SLC51A, SLC51B, SLC52A2, SLC52A3, SLC5A2, SLC5A3,
SLC5A4-AS1, SLC5A5, SLC5A6, SLC5A9, SLC60A1, SLC61A1, SLC66A1, SLC66A2, SLC66A2P2, SLC66A3, SLC67A1, SLC67A1-AS, SLC67A2, SLC68A1, SLC6A11, SLC6A12, SLC6A12-AS1, SLC6A14, SLC6A15, SLC6A17-AS1, SLC6A19, SLC6A2, SLC6A3, SLC6A4, SLC6A6,
SLC6A7, SLC6A8, SLC6A9, SLC71A1, SLC71A2, SLC71A3P, SLC75A1, SLC7A10, SLC7A11, SLC7A2, SLC7A4, SLC7A6, SLC7A7, SLC7A8, SLC7A9, SLC8A1, SLC8A2, SLC8A3, SLC8B1, SLC9A1, SLC9A2, SLC9A3-OT1, SLC9A4, SLC9A5, SLC9A6,
SLC9A8, SLC9C1, SLC9D1, SLCO1A2, SLCO2A1, SLCO2B1, SLCO3A1, SLCO4A1, SLCO4C1, SLCO5A1, SLCO5A1-AS1, SLEAR, SLF1, SLF2, SLFN12, SLFN13, SLIRP-OT1, SLIT1, SLIT1-AS1, SLIT3, SLITRK2, SLITRK3, SLITRK4, SLITRK6, SLK,
SLMAP, SLN, SLPI, SLTM, SLU7, SLURP1, SLX4, SLX4IP, SLX9, SMAD1, SMAD2, SMAD3, SMAD4, SMAD5, SMAD6, SMAD7, SMAD9, SMAGP, SMAP1, SMAP2, SMARCA1, SMARCA2, SMARCA4, SMARCA5, SMARCAD1,
SMARCAD1-DT, SMARCAL1, SMARCB1, SMARCC1, SMARCC2, SMARCD1, SMARCD2, SMARCD3, SMARCE1, SMASR, SMC1A, SMC1B, SMC2, SMC3, SMC4, SMC6, SMCHD1, SMCO4, SMCR8, SMDT1, SMG1, SMG1P1, SMG1P3, SMG1P5, SMG5,
SMG6, SMG7, SMG7-AS1, SMG8, SMG9, SMIM1, SMIM10L1, SMIM10L2A, SMIM10L2B, SMIM12, SMIM13, SMIM14, SMIM14-DT, SMIM19, SMIM20, SMIM24, SMIM26, SMIM29-AS1, SMIM32, SMIM35, SMIM47, SMIM7, SMKR1, SMO, SMOC1,
SMOC2, SMOX, SMPD1, SMPD2, SMPD4, SMPD4BP, SMPDL3A, SMS, SMTN, SMTNL2, SMU1, SMURF1, SMURF2, SMYD3, SMYD3-AS1, SMYD4, SMYD5, SNAI1, SNAI2, SNAI3-AS1, SNAP23, SNAP25, SNAP25-AS1, SNAP29, SNAP47

Factor: TFAP2A (transcription factor AP-2 alpha)
